Organism: Homo sapiens
Source: Probes & Drugs

Targets (7):
- ALDH1A1 (aldehyde dehydrogenase 1 family member A1): biochemical pActivity 4.55
- FFP: biochemical pActivity 4.0
- HPGD (15-hydroxyprostaglandin dehydrogenase): biochemical pActivity 4.5
- HSD17B10 (hydroxysteroid 17-beta dehydrogenase 10): biochemical pActivity 4.55
- KDM4E (lysine demethylase 4E): biochemical pActivity 4.45
- LEF: biochemical pActivity 4.9
- TDP1 (tyrosyl-DNA phosphodiesterase 1): biochemical pActivity 4.15

Compound: (R)-3-Carboxy-4-hydroxyphenylglycine
